GO term: peptide antigen assembly with MHC class I protein complex
Species: Bos taurus
Database: Gene Ontology annotations
Description: The binding of a peptide to the antigen binding groove of an MHC class I protein complex. Class I here refers to classical class I molecules.
Identifier: GO:0002502
Parent terms: is a peptide antigen assembly with MHC protein complex; part of MHC class I protein complex assembly; part of antigen processing and presentation of peptide antigen via MHC class I
Aspect: biological process
Evidence codes: IBA biological aspect of ancestor; IEA electronic annotation

Genes annotated directly (3):
- TAPBP (TAP binding protein): involved in, IEA
- TAPBPL (TAP binding protein like): involved in, IBA; IEA
- PDIA3 (protein disulfide isomerase family A member 3): involved in, IEA
